Organism: Rattus norvegicus
Source: Rat Genome Database disease ontology annotations
Evidence codes: ISO sequence orthology

Genes annotated directly (1):
- Tbxt (T-box transcription factor T): ISO from ClinVar; ISO from OMIM

Disease: Sacral Agenesis with Vertebral Anomalies
Identifier: DOID:9004975
Synonyms: SACRAL AGENESIS-ABNORMAL OSSIFICATION OF THE VERTEBRAL BODIES-PERSISTENT NOTOCHORDAL CANAL SYNDROME; SAVA
Parent terms: is a genetic disease; is a Musculoskeletal Abnormalities
